mRNA cytidine N-acetyltransferase activity
Xenopus tropicalis, Gene Ontology annotations

Catalysis of the reaction: a cytidine in mRNA + acetyl-CoA + ATP + H2O = ADP + an N(4)-acetylcytidine in mRNA + CoA + H+ + phosphate.

Identifier: GO:0106162
Parent terms: is a N-acetyltransferase activity; is a catalytic activity, acting on a nucleic acid
Aspect: molecular function
Evidence codes: IBA biological aspect of ancestor

Genes annotated directly (1):
- nat10 (N-acetyltransferase 10 (GCN5-related)): enables, IBA
